# Leukemia_Corre07_163genes

Organism: Homo sapiens
Source: GeneSigDB
Tissue: Leukemia
Study organism: Human
Platform: affy_U133Plus2
Source paper: PMID 17344918, SuppTable11

Supplementary Table 1 List of genes and EST differentially expressed between Normal and MM BMMSC 1- intercellular communication (tumor microenvironment)
2- cytoskeleton
3- transduction signals (tumor microenvironment)
4- protein synthesis and regulation
5- cell cycle
6- metabolism
7- apoptosis
8- nuclear functions
9- extracellular matrix (tumor microenvironment)

Genes (150):
HS3ST3B1, GATA6, TNFRSF19, FAM167A, ITGA2, ITGA3, TFPI, MYO1D, RHOJ, ZFP36L2, EZR, IL1B, HOXA10, FOS, NEK2, FAM43A, BARD1, FBLN1, ITIH4, MEOX2, RPL39L, CXCL12, PLAT, TRAV8-3, SNX25,
LAMA2, XYLT1, PENK, SCG2, KCNT2, SLC1A3, DMD, MAFF, RBMS3-AS3, NRXN3, ALDH7A1, PAGR1, CCN4, PRKRIP1, PTGR3, GDF15, EXOC6B, AREG, COLEC12, TMEM119, CLCN4, RGS7BP, ATXN1, CD200, TENT5B,
EIF4EBP1, POTEKP, IGFBP7, LAPTM5, CADPS2, ADAM23, CH25H, LPAR1, PTPRR, OLFML3, PLCL1, IMPA2, ACAN, LIN7A, PDE10A, PTGIS, RP11-9G1.3, SAMSN1, RP11-420A23.1, TGFBR1, USP53, CTD-2165H16.3, SERPINB2, IGF1, SULF2,
ANKRD1, SETBP1, NPR3, SLC25A23, NLRP1, CNKSR3, DPPA3, ANGPTL4, NALF1, MARCHF4, MPPED1, SLC22A23, RP11-432B6.3, CDKN2A, DKK1, ADAMTS12, LINC00619, DNAJA2, IL17D, KCTD1, SCHIP1, AADAC, AC068057.2, CEBPD, CDK8,
FZD1, LMO2, RNF145, TNFSF4, TLR4, RBP4, GLRX, ABCA6, LRIG3, MAMDC2, NLGN4X, KIF21A, MIR147B, GAS1, AC026703.1, EYA2, MME, PDGFRL, DPP4, AC007246.3, SEPTIN9, LRRK1, CREM, COL11A1, RP5-1187M17.10,
INSIG1, INKA2, C2CD4A, BLVRA, TCEA3, FBXO6, GCKR, SPATA1, RGS4, VEPH1, HGD, AC006116.1, PSPH, SERPINE1, CSGALNACT1, MYCT1, MAF, CLDN11, SLC24A3, RP1-170O19.21, CDCA5, SELENBP1, GYG2, SLC7A5, COL13A1
